# Zbtb2 (zinc finger and BTB domain containing 2) (part 2 of 2)

Organism: Mus musculus
Source: TFLink, small- and large-scale evidence

Targets, continued:
Mta3, Mtbp, Mtch1, Mtch2, Mtcl1, Mtcl2, Mterf3, Mterf4, Mtf2, Mtfr1l, Mtfr2, Mtg1, Mtg2, Mthfd2l, Mthfr, Mtif2, Mtmr1, Mtmr10, Mtmr12, Mtmr2, Mtmr9, Mtnap1, Mtor, Mtr, Mtres1,
Mtrex, Mtrr, Mtss1, Mtss2, Mttp, Mturn, Mtus1, Mtus2, Mtx1, Mtx2, Muc1, Mus81, Mutyh, Mvb12b, Mvk, Mxd3, Mxi1, Myb, Mybbp1a, Mycbp, Mycbp2, Mydgf, Myef2, Myl12a, Myl12b,
Myl4, Mylk, Mymx, Mynn, Myo18a, Myo19, Myo1b, Myo1c, Myo5a, Myo5b, Myo5c, Myo6, Myo9b, Mysm1, N4bp1, N4bp2, N4bp2l2, N4bp3, Naa15, Naa16, Naa20, Naa30, Naa35, Naa40, Naa50,
Naa60, Nab1, Nab2, Nacc2, Nadk, Nadk2, Naf1, Nagk, Nagpa, Nampt, Nap1l4, Napa, Napepld, Nars2, Nat9, Natd1, Naxd, Nbea, Nbeal1, Nbeal2, Nbn, Nbr1, Ncam2, Ncbp1, Ncbp2,
Ncbp2as2, Ncbp3, Ncdn, Nck1, Nckap1, Nckipsd, Ncln, Ncoa2, Ncoa7, Ncor2, Ncs1, Ndc1, Ndc80, Nde1, Ndfip1, Ndfip2, Ndor1, Ndrg3, Ndufa1, Ndufa10, Ndufa12, Ndufa6, Ndufa7, Ndufa9, Ndufab1,
Ndufaf1, Ndufaf3, Ndufaf4, Ndufaf8, Ndufb10, Ndufb2, Ndufb3, Ndufb5, Ndufs1, Ndufs2, Ndufs3, Ndufs5, Ndufs7, Ndufv1, Necab2, Necap2, Nectin1, Nectin3, Nedd4, Nedd4l, Nedd8, Nefm, Neil2, Nek11, Nek2,
Nek3, Nek4, Nelfa, Nelfe, Nemp1, Neurl1b, Neurl2, Neurl4, Neurog1, Nfat5, Nfatc3, Nfe2l1, Nfia, Nfib, Nfil3, Nfix, Nfkbib, Nfkbid, Nfkbiz, Nfs1, Nfx1, Nfxl1, Nfya, Nfyc, Ngef,
Nhej1, Nhlrc3, Nicn1, Nip7, Nipbl, Nipsnap2, Nkapd1, Nkapl, Nkd2, Nkiras2, Nktr, Nkx2-1, Nle1, Nlgn2, Nlk, Nmbr, Nmd3, Nme1, Nme2, Nme4, Nme7, Nmnat1, Nmnat2, Nnt, Nog,
Nol10, Nol12, Nol4l, Nol7, Nol8, Nol9, Nolc1, Nop10, Nop14, Nop16, Nop2, Nop53, Nop56, Nop58, Nop9, Nos1ap, Notch4, Notum, Noxo1, Npat, Npc1, Npc2, Npcd, Npepl1, Nphp1,
Nphp4, Npl, Nploc4, Npnt, Nppc, Nprl2, Nprl3, Nptx2, Nr1h2, Nr1h3, Nr2c1, Nr2c2, Nr2c2ap, Nr2f1, Nr2f2, Nr2f6, Nr4a1, Nr4a2, Nr4a3, Nr5a2, Nr6a1, Nras, Nrbp1, Nrde2, Nrep,
Nrf1, Nrg4, Nsd1, Nsd3, Nsdhl, Nsfl1c, Nsmce1, Nsmce2, Nsmce3, Nsmce4a, Nsun2, Nsun5, Nt5c3, Nt5m, Ntf5, Ntn1, Ntn3, Nuak1, Nub1, Nubp1, Nubp2, Nudc, Nudt1, Nudt13, Nudt3,
Nudt5, Nudt6, Nudt9, Nuf2, Nufip2, Numb, Numbl, Nup133, Nup153, Nup188, Nup205, Nup210, Nup42, Nup58, Nup93, Nutf2, Nvl, Nxf1, Nxpe3, Nxph3, Nxt1, Oard1, Ocel1, Ociad1, Ocln,
Odad3, Odad4, Odc1, Odr4, Oga, Ogfod3, Ogfrl1, Ola1, Olfm1, Oma1, Onecut3, Opa1, Oprd1, Orai1, Orc1, Orc4, Orc5, Ormdl1, Ormdl3, Osbpl10, Osbpl1a, Osgep, Osgin2, Ost4, Ostm1,
Otub1, Otud3, Otud4, Otud7a, Otud7b, Ovca2, Ovol1, Oxld1, Oxnad1, Oxr1, Oxsr1, P2rx4, P2rx5, P4ha1, Pa2g4, Pabir1, Pabpc1, Pabpc4, Pabpn1, Pacs1, Pacs2, Pacsin2, Pacsin3, Pafah1b1, Pafah2,
Pag1, Pagr1a, Pagr1b, Paip2b, Pak1ip1, Pakap, Palb2, Palm3, Pals1, Pals2, Pam, Pan2, Pan3, Pank2, Pank3, Papola, Paqr3, Pard3, Parg, Park7, Parp11, Parp2, Parp6, Patz1, Pax6,
Paxbp1, Paxx, Pbk, Pbld1, Pbld2, Pbrm1, Pbx2, Pbx3, Pcbd2, Pcbp1, Pcbp2, Pcbp4, Pcdh1, Pcdh9, Pced1b, Pcid2, Pcif1, Pclo, Pcm1, Pcmt1, Pcmtd1, Pcna, Pcnp, Pcnt, Pcnx1,
Pcnx3, Pcsk2, Pcsk6, Pcsk7, Pcyt1a, Pcyt2, Pdap1, Pdcd10, Pdcd11, Pdcd2l, Pdcd4, Pdcd5, Pdcd6ip, Pde4a, Pde7a, Pde9a, Pdgfc, Pdgfra, Pdha1, Pdia3, Pdia6, Pdik1l, Pdk1, Pdlim4, Pdlim7,
Pds5a, Pdxdc1, Pdzd2, Pdzd8, Peak1, Peds1, Peli1, Peli2, Pemt, Pepd, Per2, Per3, Perp, Pes1, Pet117, Pex1, Pex11g, Pex12, Pex14, Pex3, Pex5, Pex7, Pfas, Pfdn5, Pfn2,
Pgam1, Pgam5, Pgap2, Pgap3, Pgbd5, Pgk1, Pgm2, Pgm2l1, Pgp, Pgs1, Phactr4, Phax, Phb1, Phb2, Phc2, Phf10, Phf12, Phf13, Phf14, Phf2, Phf21a, Phf21b, Phf23, Phf24, Phf3,
Phf5a, Phf7, Phf8, Phip, Phkb, Phlda3, Phospho2, Phrf1, Phtf1, Phtf2, Pi4k2b, Pias2, Picalm, Pick1, Pid1, Pierce2, Pigc, Pigg, Pigl, Pigm, Pigo, Pigq, Pigw, Pigx, Pigyl,
Pih1d2, Pik3c2b, Pik3ca, Pik3cb, Pik3r1, Pik3r2, Pik3r3, Pim3, Pimreg, Pip4k2a, Pip4k2b, Pip4p1, Pip4p2, Pip5k1a, Pip5k1b, Pithd1, Pitpnc1, Pitpnm2, Pkd2, Pkdcc, Pkig, Pkn1, Pkn2, Pkn3, Pla2g12a,
Pla2g15, Plaa, Plagl2, Plbd2, Plcb1, Plcb3, Plcb4, Plcd1, Plce1, Pld3, Plekha1, Plekha3, Plekha4, Plekha5, Plekha7, Plekhg2, Plekhg4, Plekhg5, Plekhh1, Plekhj1, Plekhm2, Plekhm3, Plekho1, Plin3, Plk4,
Plk5, Plod2, Plpp6, Pls1, Plscr1, Plscr3, Plxna2, Plxnb1, Pmepa1, Pmm1, Pmm2, Pms1, Pnkd, Pnkp, Pnp, Pnpla8, Pnrc1, Podn, Pofut1, Pofut2, Pogk, Poglut1, Pogz, Polb, Pold3,
Poldip2, Poldip3, Pole3, Pole4, Polg, Polh, Polr1b, Polr1h, Polr1has, Polr2a, Polr2c, Polr2e, Polr2h, Polr2i, Polr2j, Polr2l, Polr2m, Polr3a, Polr3b, Polr3c, Polr3d, Polr3e, Polr3f, Polr3g, Polr3gl,
Polrmt, Pom121, Pomgnt1, Pomt1, Pop5, Pop7, Pou2f1, Pou4f1, Pou5f1, Ppan, Ppfia1, Ppfia3, Ppfibp1, Pphln1, Ppib, Ppig, Ppih, Ppil4, Ppm1a, Ppm1d, Ppm1g, Ppm1l, Ppm1m, Ppme1, Ppp1ca,
Ppp1cb, Ppp1cc, Ppp1r10, Ppp1r12a, Ppp1r12b, Ppp1r12c, Ppp1r13b, Ppp1r14b, Ppp1r14d, Ppp1r15b, Ppp1r2, Ppp1r21, Ppp1r26, Ppp1r35, Ppp1r36, Ppp1r37, Ppp1r3c, Ppp1r3e, Ppp1r3f, Ppp1r8, Ppp1r9b, Ppp2ca, Ppp2cb, Ppp2r1a, Ppp2r2d,
Ppp2r3d, Ppp2r5a, Ppp2r5b, Ppp2r5e, Ppp3ca, Ppp3cb, Ppp3r1, Ppp4c, Ppp4r1, Ppp4r3a, Ppp4r3b, Ppp5c, Ppp6r1, Ppp6r3, Pprc1, Pradc1, Praf2, Prag1, Prcc, Prdm10, Prdm11, Prdm15, Prdm4, Prdx5, Preb,
Prelid3a, Prelid3b, Prep, Prex1, Prickle1, Prickle4, Prkaa1, Prkaa2, Prkab1, Prkaca, Prkag1, Prkag2, Prkar2b, Prkcg, Prkci, Prkcq, Prkcsh, Prkcz, Prkd3, Prmt5, Prmt6, Prmt7, Pros1, Proser1, Proser2,
Prpf19, Prpf3, Prpf38a, Prpf4, Prpf40a, Prpf40b, Prpf6, Prpsap1, Prpsap2, Prr12, Prr3, Prrc2a, Prrc2b, Prrc2c, Prrt1b, Prune1, Psd3, Psd4, Psen1, Psen2, Psenen, Psma2, Psma5, Psma6, Psmb1,
Psmb3, Psmb5, Psmc2, Psmc3, Psmc3ip, Psmd11, Psmd2, Psmd3, Psmd6, Psmd7, Psmd8, Psme3, Psme4, Psmg1, Psmg2, Psmg3, Psph, Ptbp1, Ptbp2, Ptbp3, Ptcd1, Ptcd2, Ptdss2, Pten, Ptges3,
Ptma, Ptms, Ptp4a1, Ptp4a2, Ptpa, Ptpdc1, Ptpn11, Ptpn12, Ptpn13, Ptpn14, Ptpn21, Ptpn3, Ptpn9, Ptpra, Ptprj, Ptprk, Ptprs, Ptrh2, Puf60, Pum1, Pum2, Pum3, Purb, Purg, Pusl1,
Pwwp2b, Pwwp3a, Pxdc1, Pxk, Pxylp1, Pygo2, Pym1, Qki, Qrich1, Qrsl1, Qser1, Qsox1, Qtgal, Qtman, R3hdm4, Rab11a, Rab11b, Rab11fip2, Rab12, Rab1a, Rab1b, Rab21, Rab29, Rab2a, Rab30,
Rab31, Rab33b, Rab35, Rab38, Rab3gap2, Rab40c, Rab5a, Rab5b, Rab5c, Rab5if, Rab6a, Rab6b, Rabep1, Rabepk, Rabgap1, Rabggta, Rac1, Rac3, Racgap1, Rad17, Rad18, Rad23a, Rad50, Rad51ap1, Rad52,
Rad54l2, Rad9a, Raf1, Rai14, Rala, Ralbp1, Ralgapa1, Ralgapb, Ralgds, Ralgps2, Raly, Ranbp1, Ranbp10, Ranbp17, Ranbp2, Ranbp3, Ranbp6, Ranbp9, Rap1a, Rap1b, Rap1gap, Rap1gds1, Rap2a, Rap2c, Rapgef1,
Raph1, Rarg, Rasa1, Rasa2, Rasal2, Rasgef1b, Rasgrp2, Rasl10a, Rassf7, Raver2, Rb1, Rb1cc1, Rbbp4, Rbbp8, Rbck1, Rbfox2, Rbks, Rbl1, Rbm12, Rbm14, Rbm17, Rbm25, Rbm27, Rbm33, Rbm34,
Rbm38, Rbm39, Rbm45, Rbm48, Rbm4b, Rbm6, Rbm7, Rbms1, Rbmxl1, Rbpj, Rbpms, Rbpms2, Rbsn, Rc3h2, Rcan1, Rcbtb1, Rcc1, Rcc1l, Rcc2, Rce1, Rchy1, Rcn1, Rcor1, Rcor2, Rcor3,
Rdh14, Rdm1, Recql, Recql5, Reep3, Reep4, Rela, Relb, Rell2, Relt, Repin1, Rer1, Resf1, Rest, Retreg2, Retsat, Rev1, Rev3l, Rexo1, Rexo4, Rexo5, Rfc1, Rfc4, Rfesd, Rfk,
Rfng, Rfx2, Rfx4, Rfx7, Rfxap, Rgl1, Rgl2, Rgma, Rgp1, Rgs7, Rhbdd1, Rhbdd2, Rhbdf1, Rheb, Rhebl1, Rhno1, Rhoa, Rhobtb3, Rhog, Rhoq, Rhot1, Rhou, Ric8a, Ric8b, Rictor,
Rif1, Rilp, Rilpl1, Rimkla, Rimklb, Rims2, Rims3, Rims4, Rin3, Ring1, Rint1, Riok2, Riok3, Ripk1, Rmdn3, Rmi1, Rmnd1, Rmnd5a, Rmnd5b, Rmp64, Rnd2, Rnf103, Rnf11, Rnf111, Rnf113a1,
Rnf114, Rnf115, Rnf126, Rnf130, Rnf139, Rnf14, Rnf145, Rnf146, Rnf166, Rnf167, Rnf169, Rnf170, Rnf182, Rnf19b, Rnf214, Rnf215, Rnf216, Rnf220, Rnf227, Rnf24, Rnf26, Rnf32, Rnf38, Rnf4, Rnf40,
Rnf44, Rnf5, Rnf6, Rnf7, Rnft2, Rnpc3, Rnpep, Rnpepl1, Rnps1, Ro60, Rock2, Rom1, Romo1, Ror2, Rora, Rpap1, Rpf1, Rpf2, Rpgrip1l, Rpia, Rpl13, Rpl13a, Rpl18, Rpl21, Rpl23,
Rpl27, Rpl27a, Rpl28, Rpl29, Rpl3, Rpl30, Rpl34, Rpl36, Rpl36a, Rpl37, Rpl37a, Rpl38, Rpl41, Rpl5, Rpl6, Rpl7a, Rpl9, Rplp1, Rpn2, Rpp21, Rpp30, Rprd1b, Rps11, Rps15, Rps15a,
Rps16, Rps17, Rps18, Rps2, Rps20, Rps23, Rps25, Rps26, Rps27a, Rps28, Rps29, Rps3a1, Rps5, Rps6, Rps6ka1, Rps6ka6, Rps6kb1, Rps6kb2, Rps6kc1, Rps7, Rps8, Rptor, Rpusd4, Rras, Rrm1,
Rrm2, Rrm2b, Rrn3, Rrp1, Rrp15, Rrp8, Rsbn1, Rsf1, Rsl24d1, Rsph3b, Rspo1, Rtca, Rtf2, Rtn4, Rtn4ip1, Rtn4r, Rtn4rl2, Rtraf, Rubcn, Rufy3, Rusc1, Rusc2, Ruvbl1, Rwdd1, Rxra,
Rxrb, Rxylt1, Rybp, Ryk, S100pbp, Saal1, Sack1h, Sacm1l, Sae1, Safb, Safb2, Sall3, Samd1, Samd12, Samd14, Samd15, Samd4, Samhd1, Sap30bp, Sart1, Sart3, Satb1, Sav1, Saysd1, Sbf2,
Sbk1, Sbno1, Sc5d, Scaf1, Scaf11, Scaf8, Scai, Scamp1, Scamp3, Scamp4, Scap, Scarb2, Sccpdh, Scd2, Scg3, Schip1, Scmh1, Scn1b, Scn8a, Scrib, Scrn3, Scrt1, Scube2, Scyl3, Sdad1,
Sdc3, Sdcbp, Sdccag8, Sde2, Sdf2, Sdf4, Sdhaf2, Sdhb, Sdk1, Sdk2, Sec14l1, Sec22a, Sec22b, Sec23ip, Sec24a, Sec31a, Sec61a1, Sec61a2, Sec61g, Sec62, Sec63, Secisbp2, Secisbp2l, Sel1l3, Selenof,
Selenok, Sema3c, Sema3f, Sema4b, Sema6a, Sema6b, Senp1, Senp2, Senp3, Senp5, Senp6, Senp8, Sephs1, Sepsecs, Septin2, Septin8, Serac1, Serp1, Serpine2, Serpini1, Sertad1, Sertad2, Sertad4, Set, Setbp1,
Setd1a, Setd2, Setd3, Setd5, Setd6, Setd7, Setmar, Setx, Sez6, Sf3a1, Sf3a2, Sf3a3, Sf3b2, Sf3b3, Sfmbt1, Sfpq, Sfswap, Sft2d1, Sgcb, Sgf29, Sgip1, Sgk3, Sgms1, Sgsm1, Sgsm3,
Sh2b1, Sh2b3, Sh3bgrl2, Sh3bp4, Sh3d19, Sh3gl1, Sh3glb1, Sh3kbp1, Sh3pxd2a, Sh3rf1, Shank1, Shank3, Sharpin, Shb, Shf, Shisa2, Shisa7, Shld1, Shld2, Shoc2, Shprh, Shroom3, Siah1a, Sidt2, Sik1,
Sik3, Sike1, Sin3a, Sin3b, Sipa1l3, Sir2l1, Siral2, Sirt1, Sirt2, Sirt6, Six1, Six4, Six5, Ska3, Ski, Skic2, Skic3, Skida1, Skil, Slain1, Slain2, Slc10a7, Slc11a2, Slc12a4, Slc12a5,
Slc12a6, Slc12a9, Slc15a4, Slc16a6, Slc16a9, Slc1a2, Slc20a2, Slc22a15, Slc22a23, Slc22a5, Slc25a1, Slc25a10, Slc25a11, Slc25a19, Slc25a25, Slc25a28, Slc25a3, Slc25a39, Slc25a40, Slc25a46, Slc26a2, Slc29a4, Slc2a4, Slc30a1, Slc30a2,
Slc30a4, Slc30a5, Slc30a7, Slc30a9, Slc31a1, Slc33a1, Slc35a1, Slc35a3, Slc35a5, Slc35b1, Slc35b2, Slc35d1, Slc35e1, Slc35e3, Slc35f2, Slc35g1, Slc37a3, Slc38a12, Slc38a2, Slc38a6, Slc39a1, Slc39a11, Slc39a13, Slc39a3, Slc39a7,
Slc39a9, Slc41a2, Slc43a3, Slc44a1, Slc46a1, Slc48a1, Slc49a4, Slc4a2, Slc50a1, Slc5a6, Slc61a1, Slc68a2, Slc6a16, Slc6a17, Slc6a7, Slc72a1, Slc7a6, Slc7a6os, Slc9a2, Slc9a8, Slc9d1, Slf2, Slit3, Slmap, Sltm,
Slx4, Slx4ip, Slx9, Smad1, Smad2, Smad3, Smad5, Smad7, Smagp, Smap1, Smarca4, Smarca5, Smarcal1, Smarcc1, Smarcc2, Smarcd1, Smarce1, Smc2, Smc4, Smc6, Smchd1, Smdt1, Smg1, Smg5, Smg7,
Smim12, Smim14, Smim19, Smim30, Smim33, Smim8, Smn1, Smndc1, Smo, Smoc1, Smox, Smurf1, Smurf2, Smyd2, Smyd5, Snai1, Snap23, Snapc2, Sncaip, Snd1, Snf8, Snip1, Snrk, Snrnp200, Snrnp27,
Snrnp35, Snrnp40, Snrpa, Snrpa1, Snrpb2, Snrpc, Snrpd1, Snrpd3, Snrpe, Sntb2, Snw1, Snx1, Snx11, Snx12, Snx13, Snx16, Snx17, Snx18, Snx24, Snx25, Snx27, Snx29, Snx3, Snx33, Snx5,
Snx7, Snx9, Sobp, Socs1, Socs2, Socs3, Socs4, Socs5, Socs6, Socs7, Sorl1, Sos1, Sos2, Sox11, Sox5, Sp1, Sp2, Sp3, Sp4, Spaca6, Spag5, Spag9, Spast, Spata1, Spata2,
Spata33, Spata6l, Spata7, Spats2, Spc25, Specc1, Spg7, Sphk2, Spin1, Spink10, Spire2, Spmip7, Spns1, Spop, Spopl, Spp1, Sppl3, Spred3, Spring1, Sprtn, Spry2, Spryd3, Spsb3, Sptan1, Sptbn4,
Sptlc2, Spty2d1, Sra1, Srbd1, Src, Srcap, Srd5a1, Srd5a3, Srebf1, Srebf2, Srfbp1, Srgap1, Srp14, Srp19, Srpk1, Srpra, Srprb, Srrd, Srrm1, Srrm3, Srrt, Srsf1, Srsf10, Srsf11, Srsf2,
Srsf3, Srsf4, Srsf5, Srsf9, Srxn1, Ss18, Ss18l2, Ssbp1, Ssbp2, Ssbp3, Ssh2, Ssmem1, Ssna1, Ssr4, Ssrp1, Ssu72, Ssx2ip, St3gal2, St3gal4, St3gal5, St6gal1, St6galnac6, St7, St8sia4, Stag1,
Stag2, Stag3, Stam2, Stard10, Stard3nl, Stard6, Stard7, Stat3, Stau1, Stim1, Stip1, Stk11, Stk25, Stk39, Stk4, Stmn1, Stoml1, Stoml2, Ston2, Stpg2, Strada, Stradb, Strap, Strbp, Strip2,
Stt3a, Stt3b, Stx11, Stx12, Stx16, Stx18, Stx2, Stx6, Stx8, Styxl1, Sucla2, Suco, Suds3, Sufu, Sugct, Sugp2, Sugt1, Sumf1, Sumo2, Sumo3, Supt16, Supt3, Supt4a, Supt5, Supv3l1,
Surf6, Susd4, Susd6, Suv39h2, Sv2c, Svop, Swt1, Syap1, Syde1, Syde2, Sympk, Syn3, Syncrip, Syndig1l, Synj1, Synm, Sys1, Syt3, Syt7, Syvn1, Tab1, Tab2, Tab3, Taco1, Tada3,
Taf11, Taf12, Taf3, Taf4, Taf5l, Taf6l, Taf7, Taf9, Tafa5, Tagln2, Tamm41, Tanc1, Tanc2, Taok2, Taok3, Tapt1, Tarbp2, Tars2, Tas1r1, Tasor, Tatdn2, Tax1bp3, Taz, Tbc1d10b, Tbc1d10c,
Tbc1d13, Tbc1d14, Tbc1d2, Tbc1d20, Tbc1d22a, Tbc1d24, Tbc1d25, Tbc1d2b, Tbc1d5, Tbc1d7, Tbc1d8, Tbc1d9, Tbc1d9b, Tbck, Tbk1, Tbkbp1, Tbl1x, Tbl1xr1, Tbl3, Tbp, Tbpl1, Tbrg1, Tbrg4, Tbx15, Tbx20,
Tbx3, Tcea2, Tcea3, Tceanc2, Tcerg1l, Tcf12, Tcf19, Tcf25, Tcf3, Tcf4, Tcf7l2, Tchp, Tcirg1, Tcn2, Tcp1, Tcp11l1, Tcta, Tdh, Tdp1, Tdrd3, Tdrd5, Tdrd7, Tecpr2, Teddm2, Tef,
Tenm3, Tent2, Tent4a, Tepsin, Terf2, Tesk1, Tesk2, Tesmin, Tet3, Tex14, Tex2, Tex261, Tex30, Tfam, Tfb2m, Tfdp1, Tfdp2, Tfe3, Tfeb, Tfg, Tfip11, Tgfb1, Tgfbr1, Tgfbrap1, Tgif1,
Tgif2, Tgs1, Thap12, Thap2, Thap3, Thap4, Thap7, Thbs3, Thg1l, Thoc1, Thoc2, Thoc6, Thoc7, Thra, Thrap3, Thsd4, Thsd7a, Thumpd1, Thumpd3, Tigd5, Timm10, Timm10b, Timm13, Timm22, Timm23,
Timm44, Timm9, Tinf2, Tiprl, Tjp1, Tjp2, Tlcd2, Tle1, Tle3, Tle4, Tle5, Tle6, Tlk1, Tln1, Tlnrd1, Tm2d2, Tm9sf1, Tm9sf4, Tmbim4, Tmcc1, Tmco1, Tmed10, Tmed2, Tmed4, Tmed7,
Tmed8, Tmeff1, Tmem101, Tmem106b, Tmem11, Tmem115, Tmem116, Tmem117, Tmem120a, Tmem127, Tmem128, Tmem132c, Tmem147, Tmem150a, Tmem151a, Tmem164, Tmem167b, Tmem168, Tmem179b, Tmem183a, Tmem184b, Tmem186, Tmem19, Tmem198, Tmem200b,
Tmem201, Tmem203, Tmem209, Tmem214, Tmem216, Tmem217, Tmem222, Tmem223, Tmem229a, Tmem230, Tmem234, Tmem237, Tmem240, Tmem248, Tmem258, Tmem259, Tmem260, Tmem266, Tmem267, Tmem268, Tmem33, Tmem39b, Tmem42, Tmem43, Tmem44,
Tmem59, Tmem60, Tmem62, Tmem63b, Tmem64, Tmem65, Tmem68, Tmem70, Tmem79, Tmem80, Tmem8b, Tmem94, Tmem9b, Tmf1, Tmie, Tmsb10, Tmtc1, Tmtc3, Tmtc4, Tmx1, Tmx3, Tnfaip1, Tnfrsf9, Tnip1, Tnk2,
Tnks2, Tnpo1, Tnpo2, Tnpo3, Tnrc18, Tns3, Tob1, Toe1, Togaram1, Tollip, Tomm22, Tomm40, Tomm6, Tomm7, Tomm70a, Top3b, Topbp1, Topors, Tor1a, Tor1aip1, Tor1aip2, Tor2a, Tox3, Tpgs1, Tpgs2,
Tpm1, Tpm3, Tpmt, Tpp2, Tpr, Tprg1l, Tpt1, Tra2a, Trabd, Trabd2b, Traf2, Traf6, Trafd1, Trak2, Tram1, Tram2, Trap1, Trappc10, Trappc14, Trappc2b, Trappc3, Trappc4, Trappc8, Triap1, Trim14,
Trim37, Trim39, Trim41, Trim44, Trim46, Trim59, Trim67, Trim68, Trim7, Trim71, Trim8, Triobp, Trip11, Trip12, Trip13, Trip4, Trir, Trmt10a, Trmt10c, Trmt112, Trmt1l, Trmt2a, Trmt5, Trmt6, Trmt61a,
Trmu, Trnau1ap, Troap, Trp53, Trp53inp2, Trp53rka, Trp53rkb, Trpc4ap, Trpm7, Trps1, Tsc1, Tsc22d1, Tsc22d2, Tsen54, Tsfm, Tsg101, Tsga10, Tshz3, Tsku, Tsn, Tsnax, Tsnaxip1, Tspan14, Tspan2, Tspan4,
Tspan5, Tssc4, Tssk6, Tstd2, Ttbk2, Ttc13, Ttc14, Ttc17, Ttc19, Ttc28, Ttc34, Ttc4, Ttc7b, Ttc9b, Ttc9c, Ttf1, Tti1, Tti2, Ttl, Ttll11, Ttll13, Ttpa, Ttpal, Tuba1c, Tubd1,
Tubgcp2, Tubgcp3, Tubgcp4, Tubgcp6, Tufm, Tulp3, Tulp4, Tut1, Tut4, Tut7, Twist1, Twnk, Txlng, Txn2, Txndc15, Txndc17, Txndc9, Txnip, Txnl1, Txnl4b, Txnrd1, Txnrd2, Tyw3, Tyw5, Tzmp1,
U2af1, U2af1l4, U2af2, U2surp, Uap1, Uba2, Uba5, Uba52, Ubac1, Ubac2, Ubald2, Ubap2, Ubap2l, Ubb, Ubc, Ube2a, Ube2b, Ube2d2a, Ube2d3, Ube2e1, Ube2e3, Ube2f, Ube2g2, Ube2h, Ube2i,
Ube2j1, Ube2j2, Ube2m, Ube2n, Ube2q1, Ube2ql1, Ube2r2, Ube2v1, Ube2z, Ube3c, Ube3d, Ube4b, Ubfd1, Ubiad1, Ubl4a, Ubl5, Ubl7, Ublcp1, Ubn1, Ubp1, Ubqln1, Ubqln4, Ubr1, Ubr4, Ubr7,
Ubtd1, Ubxn1, Ubxn6, Ubxn7, Uchl5, Ucp2, Ufl1, Ufm1, Ugcg, Uggt1, Uggt2, Ugp2, Ugt8a, Uhmk1, Uhrf2, Uimc1, Ulk2, Unc50, Unc5a, Ung, Unk, Unkl, Upf3a, Upp1, Upp2,
Uqcc4, Uqcr10, Uqcrc2, Uqcrfs1, Uqcrh, Urb1, Urb2, Urgcp, Urm1, Urod, Usb1, Usf3, Uso1, Usp1, Usp10, Usp12, Usp16, Usp19, Usp24, Usp25, Usp27x, Usp28, Usp3, Usp30, Usp31,
Usp32, Usp34, Usp35, Usp37, Usp38, Usp4, Usp42, Usp46, Usp47, Usp48, Usp49, Usp5, Usp53, Usp8, Uspl1, Utp15, Utp18, Utp20, Utp25, Utp3, Utp4, Uvssa, Uxt, Vac14, Vamp2,
Vamp3, Vamp4, Vangl1, Vapa, Vapb, Vars2, Vav3, Vcl, Vcpip1, Vcpkmt, Vdac2, Vdac3, Vegfb, Vegfc, Vezf1, Vezt, Vgll3, Vhl, Vipas39, Vkorc1l1, Vma12, Vmn1r4, Vmp1, Vpreb1a, Vps11,
Vps13b, Vps13d, Vps26b, Vps26c, Vps28, Vps33a, Vps37a, Vps37b, Vps37c, Vps37d, Vps41, Vps45, Vps4a, Vps50, Vps51, Vps52, Vps54, Vps72, Vps8, Vps9d1, Vsig10, Vstm2l, Vta1, Vti1a, Vti1b,
Vwa8, Vwf, Wac, Wapl, Wars1, Wasf1, Washc1, Washc2, Washc4, Washc5, Wasl, Wbp2, Wdcp, Wdfy1, Wdhd1, Wdpcp, Wdr1, Wdr11, Wdr12, Wdr18, Wdr24, Wdr25, Wdr26, Wdr36, Wdr37,
Wdr4, Wdr45b, Wdr47, Wdr48, Wdr53, Wdr7, Wdr70, Wdr74, Wdr75, Wdr82, Wdsub1, Wfdc3, Whr1, Wif1, Wipf1, Wipf2, Wipi2, Wiz, Wnk1, Wnk2, Wnt4, Wnt9b, Wrap53, Wrn, Wsb2,
Wtap, Wtip, Wwc1, Wwc2, Wwp1, Wwp2, Wwtr1, Xiap, Xk, Xkr6, Xpc, Xpnpep1, Xpo4, Xpo5, Xpo7, Xpot, Xrcc1, Xrcc6, Xrn1, Xtbd1, Yaf2, Yap1, Yars1, Ybx1, Ybx2,
Ybx3, Yeats4, Yes1, Yif1b, Yipf1, Yipf2, Yipf6, Yju2, Yju2b, Ykt6, Ylpm1, Ypel1, Ypel2, Ypel3, Yrdc, Ythdc1, Ythdf1, Ythdf2, Ywhab, Ywhae, Ywhag, Ywhah, Ywhaq, Ywhaz, Yy1,
Yy2, Zbed4, Zbed6, Zbtb1, Zbtb11, Zbtb14, Zbtb17, Zbtb18, Zbtb2, Zbtb24, Zbtb25, Zbtb26, Zbtb33, Zbtb34, Zbtb35, Zbtb37, Zbtb38, Zbtb39, Zbtb4, Zbtb40, Zbtb41, Zbtb42, Zbtb43, Zbtb44, Zbtb45,
Zbtb46, Zbtb48, Zbtb5, Zbtb6, Zbtb7a, Zbtb7b, Zbtb7c, Zbtb8os, Zbtb9, Zc3h10, Zc3h15, Zc3h18, Zc3h3, Zc3h4, Zc3hav1, Zc3hc1, Zcchc14, Zcchc17, Zcchc2, Zcchc4, Zcchc7, Zcchc8, Zcrb1, Zcwpw1, Zdhhc14,
Zdhhc17, Zdhhc18, Zdhhc2, Zdhhc20, Zdhhc21, Zdhhc23, Zdhhc24, Zdhhc3, Zdhhc5, Zdhhc6, Zdhhc7, Zdhhc8, Zeb1, Zeb2, Zer1, Zfand3, Zfand4, Zfas1, Zfat, Zfc3h1, Zfhx2, Zfp105, Zfp106, Zfp11, Zfp142,
Zfp189, Zfp202, Zfp213, Zfp217, Zfp219, Zfp236, Zfp24, Zfp26, Zfp260, Zfp266, Zfp276, Zfp280d, Zfp318, Zfp319, Zfp326, Zfp335, Zfp346, Zfp354a, Zfp358, Zfp362, Zfp367, Zfp36l1, Zfp36l2, Zfp37, Zfp382,
Zfp383, Zfp384, Zfp395, Zfp398, Zfp407, Zfp408, Zfp41, Zfp422, Zfp426, Zfp472, Zfp507, Zfp511, Zfp512b, Zfp513, Zfp523, Zfp524, Zfp532, Zfp553, Zfp560, Zfp568, Zfp580, Zfp592, Zfp597, Zfp598, Zfp609,
Zfp61, Zfp617, Zfp62, Zfp623, Zfp637, Zfp639, Zfp64, Zfp644, Zfp646, Zfp652, Zfp653, Zfp661, Zfp664, Zfp668, Zfp672, Zfp687, Zfp688, Zfp689, Zfp69, Zfp692, Zfp696, Zfp703, Zfp706, Zfp707, Zfp710,
Zfp740, Zfp768, Zfp771, Zfp777, Zfp784, Zfp786, Zfp787, Zfp800, Zfp846, Zfp850, Zfp865, Zfp866, Zfp882, Zfp94, Zfpm1, Zfx, Zfyve1, Zfyve16, Zfyve19, Zfyve27, Zfyve28, Zfyve9, Zgpat, Zgrf1, Zim1,
Zkscan17, Zkscan2, Zkscan6, Zmat2, Zmat3, Zmat5, Zmiz1, Zmiz2, Zmpste24, Zmym2, Zmym4, Zmym5, Zmym6, Zmynd11, Zmynd19, Znfx1, Zng1, Znhit2, Znrd2, Znrf1, Znrf2, Zpr1, Zranb2, Zranb3, Zrsr2,
Zscan2, Zscan22, Zscan25, Zscan29, Zswim3, Zswim6, Zswim7, Zyx, Zzef1
